Gene list: krt14
Organism: Homo sapiens
Source: Harmonizome dataset GeneRIF Biological Term Annotations
Set type: biological term
Association: gene-biological term associations from literature-supported statements describing functions of genes
Measurement: association by literature curation
keratin 14, type I. This gene encodes a member of the keratin family, the most diverse group of intermediate filaments. This gene product, a type I keratin, is usually found as a heterotetramer with two keratin 5 molecules, a type II keratin. Together they form the cytoskeleton of epithelial cells. Mutations in the genes for these keratins are associated with epidermolysis bullosa simplex. At least one pseudogene has been identified at 17p12-p11. [provided by RefSeq, Jul 2008] (NCBI Entrez Gene Database, 3861)

Genes (2):
KRT14, KRT5
